Organism: Homo sapiens
Source: Harmonizome dataset DISEASES Text-mining Gene-Disease Association Evidence Scores
Set type: disease
Association: gene-disease associations from automated text-mining of biomedical literature
Measurement: association by text-mining

Genes (38):
PGRMC1, HSF4, CD79A, LTF, SPINK1, SERPINA4, CUL4A, ASRGL1, POLK, SCAI, LYZ, STAB2, HLA-DRB1, RDH11, DDB1, STAT2, CD4, CNOT2, CRLF1, SLC25A16, MLXIPL, MDH2, MDH1, HAND2, PTGIR,
CP, TRIM21, CRP, GPI, IRF6, LAP3, SAG, DPT, GPX5, GPX4, RNASEH2A, GPX1, PTPRC

Gene list: parotitis
A parotid disease characterized by the inflammation of one or both parotid glands. (Human Disease Ontology, DOID_10301)
